Gene list: ductular
Species: Homo sapiens
Database: Harmonizome dataset GeneRIF Biological Term Annotations
Set type: biological term
Association: gene-biological term associations from literature-supported statements describing functions of genes
Measurement: association by literature curation

Genes (11):
EZH2, CDKN2A, SHH, CCN2, CXCL8, SPINT1, KRT19, CNTNAP2, DMBT1, GPBAR1, SPINT2
